# oculocutaneous albinism

Organism: Xenopus tropicalis
Source: Alliance of Genome Resources disease annotations
Evidence codes: IEA electronic annotation

A syndrome characterized by abnormal pigmentation of the skin, hair and eyes.

Associated genes (7):
- dct (dopachrome tautomerase): implicated via orthology, IEA based on DCT (Hsa), dct (Dre), tyr-6 (Cel)
- hps1 (HPS1, biogenesis of lysosomal organelles complex 3 subunit 1): implicated via orthology, IEA based on HPS1 (Hsa)
- nsf (N-ethylmaleimide sensitive factor): implicated via orthology, IEA based on nsfb (Dre)
- oca2 (oculocutaneous albinism II): implicated via orthology, IEA based on OCA2 (Hsa), Oca2 (Mmu)
- slc45a2 (solute carrier family 45 member 2): implicated via orthology, IEA based on Slc45a2 (Mmu)
- tyr (tyrosinase): implicated via orthology, IEA based on TYR (Hsa), Tyr (Mmu), Tyr (Rno), tyr (Dre)
- tyrp1 (tyrosinase-related protein 1): implicated via orthology, IEA based on TYRP1 (Hsa)

Further genes annotated to more specific terms (30):
ap3b1 ap3d1 bloc1s1 bloc1s2 bloc1s3 bloc1s4 bloc1s5 bloc1s6 ccl5 ccz1b cxcr4 dtnbp1 hps3 hps4 hps5 hps6 kxd1 lrmda lyst mc1r mitf rab27a rab38 rabggta slc24a5
slc7a11 snapin vps33a wdfy3 wdfy4

Identifier: DOID:0050632
Synonyms: tyrosinase-negative albinism; tyrosinase-positive albinism; yellow mutant albinism
Parent terms: is a autosomal recessive disease; is a syndrome; is a Albinism
Child terms with annotated genes: Tietz syndrome (1); Nonsyndromic Oculocutaneous Albinism (7); Syndromic Oculocutaneous Albinism (27)
